Gene list: lif
Organism: Homo sapiens
Source: Harmonizome dataset GeneRIF Biological Term Annotations
Set type: biological term
Association: gene-biological term associations from literature-supported statements describing functions of genes
Measurement: association by literature curation
leukemia inhibitory factor. The protein encoded by this gene is a pleiotropic cytokine with roles in several different systems. It is involved in the induction of hematopoietic differentiation in normal and myeloid leukemia cells, induction of neuronal cell differentiation, regulator of mesenchymal to epithelial conversion during kidney development, and may also have a role in immune tolerance at the maternal-fetal interface. Alternatively spliced transcript variants encoding multiple isoforms have been observed for this gene. [provided by RefSeq, Mar 2012] (NCBI Entrez Gene Database, 3976)

Genes (50):
- IL15 (interleukin 15)
- MIR637 (microRNA 637)
- ETS1 (ETS proto-oncogene 1, transcription factor)
- TNF (tumor necrosis factor)
- LIFR (LIF receptor subunit alpha)
- CXCL12 (C-X-C motif chemokine ligand 12)
- IL1B (interleukin 1 beta)
- MYCN (MYCN proto-oncogene, bHLH transcription factor)
- LEP (leptin)
- TNFRSF1B (TNF receptor superfamily member 1B)
- CTF1 (cardiotrophin 1)
- TGFB1 (transforming growth factor beta 1)
- VEGFA (vascular endothelial growth factor A)
- STAT3 (signal transducer and activator of transcription 3)
- IL6ST (interleukin 6 cytokine family signal transducer)
- KLF2 (KLF transcription factor 2)
- ESR1 (estrogen receptor 1)
- SELE (selectin E)
- FUT1 (fucosyltransferase 1 (H blood group))
- NTF3 (neurotrophin 3)
- KITLG (KIT ligand)
- ITGAV (integrin subunit alpha V)
- FUT2 (fucosyltransferase 2 (H blood group))
- HOXA11 (homeobox A11)
- NODAL (nodal growth differentiation factor)
- IL11 (interleukin 11)
- LIN28B (lin-28 RNA binding posttranscriptional regulator B)
- ITGB3 (integrin subunit beta 3)
- SPP1 (secreted phosphoprotein 1)
- IL6 (interleukin 6)
- KLF9 (KLF transcription factor 9)
- MIR199A2 (microRNA 199a-2)
- HGF (hepatocyte growth factor)
- OSM (oncostatin M)
- MIR199A1 (microRNA 199a-1)
- LIF (LIF interleukin 6 family cytokine)
- PKIG (cAMP-dependent protein kinase inhibitor gamma)
- TP53 (tumor protein p53)
- NOS2 (nitric oxide synthase 2)
- PGR (progesterone receptor)
- MIR141 (microRNA 141)
- ICAM1 (intercellular adhesion molecule 1)
- CNR1 (cannabinoid receptor 1)
- CDH16 (cadherin 16)
- PROK1 (prokineticin 1)
- CNTF (ciliary neurotrophic factor)
- IRF1 (interferon regulatory factor 1)
- KLF4 (KLF transcription factor 4)
- BDNF (brain derived neurotrophic factor)
- CSPG4 (chondroitin sulfate proteoglycan 4)
